dorsal-ventral
Caenorhabditis elegans, Alliance of Genome Resources curated wild-type expression

dorsal-ventral axis

Identifier: WBbt:0005770
Parent terms: is a axis

Genes expressed here (1):
- mab-5 (Homeobox protein mab-5): (L3 larva Ce, in situ reporter) PMID:22901814
